Cell type: Regulatory T (Treg) cell, Liver, Hepatocellular Cancer
Species: Homo sapiens
Database: CellMarker 2.0
Cell Ontology: CL:0000815
Papers: Landscape of Infiltrating T Cells in Liver Cancer Revealed by Single-Cell Sequencing. Cell 2017 (PMID 28622514)
Tissue: Liver
Condition: Hepatocellular Cancer

Marker genes (432):
- ABI2: single-cell sequencing (PMID 28622514)
- ACOT9 (acyl-CoA thioesterase 9): single-cell sequencing (PMID 28622514)
- ACP5: single-cell sequencing (PMID 28622514)
- ACSL4: single-cell sequencing (PMID 28622514)
- ACTA2: single-cell sequencing (PMID 28622514)
- ACTR3C: single-cell sequencing (PMID 28622514)
- ADAM10: single-cell sequencing (PMID 28622514)
- ADAT2: single-cell sequencing (PMID 28622514)
- ADCY3 (adenylate cyclase 3): single-cell sequencing (PMID 28622514)
- ADI1: single-cell sequencing (PMID 28622514)
- ADORA2A (adenosine A2a receptor): single-cell sequencing (PMID 28622514)
- ADPRH: single-cell sequencing (PMID 28622514)
- AFTPH: single-cell sequencing (PMID 28622514)
- AKAP5: single-cell sequencing (PMID 28622514)
- AKIP1: single-cell sequencing (PMID 28622514)
- AKIRIN2: single-cell sequencing (PMID 28622514)
- ALDH3A2: single-cell sequencing (PMID 28622514)
- ANKRD10: single-cell sequencing (PMID 28622514)
- APLP2 (amyloid beta precursor like protein 2): single-cell sequencing (PMID 28622514)
- ARHGAP9: single-cell sequencing (PMID 28622514)
- ARHGEF12: single-cell sequencing (PMID 28622514)
- ARID5B: single-cell sequencing (PMID 28622514)
- ARPC1A: single-cell sequencing (PMID 28622514)
- ARPC1B: single-cell sequencing (PMID 28622514)
- ARPP19: single-cell sequencing (PMID 28622514)
- ASB2: single-cell sequencing (PMID 28622514)
- ASXL2: single-cell sequencing (PMID 28622514)
- ATOX1: single-cell sequencing (PMID 28622514)
- ATP13A3: single-cell sequencing (PMID 28622514)
- ATP1B1: single-cell sequencing (PMID 28622514)
- ATP6V0A1 (ATPase H+ transporting V0 subunit a1): single-cell sequencing (PMID 28622514)
- ATP6V1C2: single-cell sequencing (PMID 28622514)
- BABAM2: reported as BRE; single-cell sequencing (PMID 28622514)
- BABAM2-AS1 (BABAM2 antisense RNA 1): single-cell sequencing (PMID 28622514)
- BACH1: single-cell sequencing (PMID 28622514)
- BATF: single-cell sequencing (PMID 28622514)
- BBLN: reported as C9orf16; single-cell sequencing (PMID 28622514)
- BEX3: single-cell sequencing (PMID 28622514)
- BIRC3 (baculoviral IAP repeat containing 3): single-cell sequencing (PMID 28622514)
- BST2: single-cell sequencing (PMID 28622514)
- BTG3: single-cell sequencing (PMID 28622514)
- C21orf91: single-cell sequencing (PMID 28622514)
- C3AR1: single-cell sequencing (PMID 28622514)
- C7orf25 (chromosome 7 open reading frame 25): single-cell sequencing (PMID 28622514)
- CACYBP: single-cell sequencing (PMID 28622514)
- CADM1: single-cell sequencing (PMID 28622514)
- CALM3: single-cell sequencing (PMID 28622514)
- CARD16: single-cell sequencing (PMID 28622514)
- CARD17P: single-cell sequencing (PMID 28622514)
- CASP1: single-cell sequencing (PMID 28622514)
- CBX5: single-cell sequencing (PMID 28622514)
- CCDC141: single-cell sequencing (PMID 28622514)
- CCDC22: single-cell sequencing (PMID 28622514)
- CCDC50: single-cell sequencing (PMID 28622514)
- CCND2: single-cell sequencing (PMID 28622514)
- CCNG2: single-cell sequencing (PMID 28622514)
- CCR1: single-cell sequencing (PMID 28622514)
- CCR4: single-cell sequencing (PMID 28622514)
- CCR8: single-cell sequencing (PMID 28622514)
- CD177: single-cell sequencing (PMID 28622514)
- CD27: single-cell sequencing (PMID 28622514)
- CD27-AS1: single-cell sequencing (PMID 28622514)
- CD58: single-cell sequencing (PMID 28622514)
- CD59: single-cell sequencing (PMID 28622514)
- CD7: single-cell sequencing (PMID 28622514)
- CD70: single-cell sequencing (PMID 28622514)
- CD74: single-cell sequencing (PMID 28622514)
- CD79B (CD79b molecule): single-cell sequencing (PMID 28622514)
- CD80: single-cell sequencing (PMID 28622514)
- CD82: single-cell sequencing (PMID 28622514)
- CD83: single-cell sequencing (PMID 28622514)
- CDIP1: single-cell sequencing (PMID 28622514)
- CDKN1A: single-cell sequencing (PMID 28622514)
- CDKN2A: single-cell sequencing (PMID 28622514)
- CEACAM1: single-cell sequencing (PMID 28622514)
- CKAP2 (cytoskeleton associated protein 2): single-cell sequencing (PMID 28622514)
- CLEC7A (C-type lectin domain containing 7A): single-cell sequencing (PMID 28622514)
- CLIP1 (CAP-Gly domain containing linker protein 1): single-cell sequencing (PMID 28622514)
- CLNK: single-cell sequencing (PMID 28622514)
- CMTM6: single-cell sequencing (PMID 28622514)
- COG1: single-cell sequencing (PMID 28622514)
- COL9A2: single-cell sequencing (PMID 28622514)
- COMMD3: single-cell sequencing (PMID 28622514)
- COPZ1: single-cell sequencing (PMID 28622514)
- CORO1B: single-cell sequencing (PMID 28622514)
- COX5A: single-cell sequencing (PMID 28622514)
- CREB3L2: single-cell sequencing (PMID 28622514)
- CREM: single-cell sequencing (PMID 28622514)
- CSF1: single-cell sequencing (PMID 28622514)
- CSF2RB: single-cell sequencing (PMID 28622514)
- CTLA4: single-cell sequencing (PMID 28622514)
- CTNNA1: single-cell sequencing (PMID 28622514)
- CTNNB1: single-cell sequencing (PMID 28622514)
- CTSA: single-cell sequencing (PMID 28622514)
- CTSC: single-cell sequencing (PMID 28622514)
- CTSD: single-cell sequencing (PMID 28622514)
- CTTNBP2NL: single-cell sequencing (PMID 28622514)
- CXCR3: single-cell sequencing (PMID 28622514)
- CXCR6: single-cell sequencing (PMID 28622514)
- CYTOR: single-cell sequencing (PMID 28622514)
- DDB2 (damage specific DNA binding protein 2): single-cell sequencing (PMID 28622514)
- DDIT4: single-cell sequencing (PMID 28622514)
- DDX24: single-cell sequencing (PMID 28622514)
- DNPH1: single-cell sequencing (PMID 28622514)
- DPYSL2: single-cell sequencing (PMID 28622514)
- DUSP10: single-cell sequencing (PMID 28622514)
- DUSP16: single-cell sequencing (PMID 28622514)
- DUSP4: single-cell sequencing (PMID 28622514)
- DYNC1I2: single-cell sequencing (PMID 28622514)
- DYNLL1: single-cell sequencing (PMID 28622514)
- DYNLRB1: single-cell sequencing (PMID 28622514)
- EBI3: single-cell sequencing (PMID 28622514)
- ECH1: single-cell sequencing (PMID 28622514)
- EDARADD (EDAR associated via death domain): single-cell sequencing (PMID 28622514)
- EIF4H: single-cell sequencing (PMID 28622514)
- ENO1: single-cell sequencing (PMID 28622514)
- ENTPD1: single-cell sequencing (PMID 28622514)
- ENTPD1-AS1: single-cell sequencing (PMID 28622514)
- EPSTI1 (epithelial stromal interaction 1): single-cell sequencing (PMID 28622514)
- ERI1: single-cell sequencing (PMID 28622514)
- ETV7: single-cell sequencing (PMID 28622514)
- F5 (coagulation factor V): single-cell sequencing (PMID 28622514)
- FAM110A: single-cell sequencing (PMID 28622514)
- FAM53B: single-cell sequencing (PMID 28622514)
- FANCL (FA complementation group L): single-cell sequencing (PMID 28622514)
- FANK1: single-cell sequencing (PMID 28622514)
- FAS: single-cell sequencing (PMID 28622514)
- FBLN7: single-cell sequencing (PMID 28622514)
- FKBP1A: single-cell sequencing (PMID 28622514)
- FKBP1A-SDCBP2 (FKBP1A-SDCBP2 readthrough (NMD candidate)): single-cell sequencing (PMID 28622514)
- FMNL3 (formin like 3): single-cell sequencing (PMID 28622514)
- FOXO1: single-cell sequencing (PMID 28622514)
- FOXP3: single-cell sequencing (PMID 28622514)
- FYCO1: single-cell sequencing (PMID 28622514)
- GABARAP: single-cell sequencing (PMID 28622514)
- GABARAPL1: single-cell sequencing (PMID 28622514)
- GABPB1: single-cell sequencing (PMID 28622514)
- GADD45A (growth arrest and DNA damage inducible alpha): single-cell sequencing (PMID 28622514)
- GADD45G: single-cell sequencing (PMID 28622514)
- GALM: single-cell sequencing (PMID 28622514)
- GAPDH: single-cell sequencing (PMID 28622514)
- GATA3: single-cell sequencing (PMID 28622514)
- GBP2 (guanylate binding protein 2): single-cell sequencing (PMID 28622514)
- GBP4: single-cell sequencing (PMID 28622514)
- GBP5: single-cell sequencing (PMID 28622514)
- GCNT1: single-cell sequencing (PMID 28622514)
- GK: single-cell sequencing (PMID 28622514)
- GLRX: single-cell sequencing (PMID 28622514)
- GOLGA8A: single-cell sequencing (PMID 28622514)
- GOLGA8B: single-cell sequencing (PMID 28622514)
- GOT2: single-cell sequencing (PMID 28622514)
- GPI: single-cell sequencing (PMID 28622514)
- GPX1: single-cell sequencing (PMID 28622514)
- GRAMD2B: reported as GRAMD3; single-cell sequencing (PMID 28622514)
- GRINA: single-cell sequencing (PMID 28622514)
- GRN: single-cell sequencing (PMID 28622514)
- GSTO1: single-cell sequencing (PMID 28622514)
- GTF3C6: single-cell sequencing (PMID 28622514)
- HACD1: single-cell sequencing (PMID 28622514)
- HADHA: single-cell sequencing (PMID 28622514)
- HADHB (hydroxyacyl-CoA dehydrogenase trifunctional multienzyme complex subunit beta): single-cell sequencing (PMID 28622514)
- HAVCR2: single-cell sequencing (PMID 28622514)
- HDAC7: single-cell sequencing (PMID 28622514)
- HDIP1: single-cell sequencing (PMID 28622514)
- HERPUD1: single-cell sequencing (PMID 28622514)
- HLA-DMA: single-cell sequencing (PMID 28622514)
- HLA-DQA1: single-cell sequencing (PMID 28622514)
- HNRNPLL: single-cell sequencing (PMID 28622514)
- HPGD: single-cell sequencing (PMID 28622514)
- HPRT1: single-cell sequencing (PMID 28622514)
- HPSE: single-cell sequencing (PMID 28622514)
- HSD17B10 (hydroxysteroid 17-beta dehydrogenase 10): single-cell sequencing (PMID 28622514)
- HSPA1A: single-cell sequencing (PMID 28622514)
- HSPA1B: single-cell sequencing (PMID 28622514)
- HSPB1: single-cell sequencing (PMID 28622514)
- HTATIP2 (HIV-1 Tat interactive protein 2): single-cell sequencing (PMID 28622514)
- ICA1: single-cell sequencing (PMID 28622514)
- ICAM3: single-cell sequencing (PMID 28622514)
- ICOS: single-cell sequencing (PMID 28622514)
- IFI6 (interferon alpha inducible protein 6): single-cell sequencing (PMID 28622514)
- IFNAR2: single-cell sequencing (PMID 28622514)
- IGFLR1: single-cell sequencing (PMID 28622514)
- IKZF2: single-cell sequencing (PMID 28622514)
- IKZF4: single-cell sequencing (PMID 28622514)
- IL10RB: single-cell sequencing (PMID 28622514)
- IL12RB1: single-cell sequencing (PMID 28622514)
- IL12RB2: single-cell sequencing (PMID 28622514)
- IL1R1 (interleukin 1 receptor type 1): single-cell sequencing (PMID 28622514)
- IL1R2: single-cell sequencing (PMID 28622514)
- IL21R: single-cell sequencing (PMID 28622514)
- IL21R-AS1: single-cell sequencing (PMID 28622514)
- IL2RA: single-cell sequencing (PMID 28622514)
- IL2RB: single-cell sequencing (PMID 28622514)
- IL32: single-cell sequencing (PMID 28622514)
- INPP1: single-cell sequencing (PMID 28622514)
- INPP5F: single-cell sequencing (PMID 28622514)
- IRF4: single-cell sequencing (PMID 28622514)
- IRF5: single-cell sequencing (PMID 28622514)
- IRF9: single-cell sequencing (PMID 28622514)
- ISG15: single-cell sequencing (PMID 28622514)
- ISOC1: single-cell sequencing (PMID 28622514)
- KAT2B (lysine acetyltransferase 2B): single-cell sequencing (PMID 28622514)
- KCNN4: single-cell sequencing (PMID 28622514)
- KDM5B (lysine demethylase 5B): single-cell sequencing (PMID 28622514)
- KIF20B: single-cell sequencing (PMID 28622514)
- KIF5B: single-cell sequencing (PMID 28622514)
- LAIR2: single-cell sequencing (PMID 28622514)
- LAP3: single-cell sequencing (PMID 28622514)
- LAPTM4A: single-cell sequencing (PMID 28622514)
- LAPTM4B: single-cell sequencing (PMID 28622514)
- LASP1: single-cell sequencing (PMID 28622514)
- LAT2: single-cell sequencing (PMID 28622514)
- LAYN: single-cell sequencing (PMID 28622514)
- LDLRAD4: single-cell sequencing (PMID 28622514)
- LEPROT: single-cell sequencing (PMID 28622514)
- LGALS3: single-cell sequencing (PMID 28622514)
- LINC00963: single-cell sequencing (PMID 28622514)
- LINC02694: reported as C15orf53; single-cell sequencing (PMID 28622514)
- LMBRD1: single-cell sequencing (PMID 28622514)
- LMCD1: single-cell sequencing (PMID 28622514)
- LOC389831 (uncharacterized LOC389831): single-cell sequencing (PMID 28622514)
- LRPAP1 (LDL receptor related protein associated protein 1): single-cell sequencing (PMID 28622514)
- LRRC61: single-cell sequencing (PMID 28622514)
- LTA: single-cell sequencing (PMID 28622514)
- LY75: single-cell sequencing (PMID 28622514)
- LY75-CD302: single-cell sequencing (PMID 28622514)
- LYST: single-cell sequencing (PMID 28622514)
- MAF: single-cell sequencing (PMID 28622514)
- MAGEH1: single-cell sequencing (PMID 28622514)
- MAN1A2: single-cell sequencing (PMID 28622514)
- MAP1LC3A: single-cell sequencing (PMID 28622514)
- MAP2K3: single-cell sequencing (PMID 28622514)
- MAPKAPK3: single-cell sequencing (PMID 28622514)
- MAST4: single-cell sequencing (PMID 28622514)
- MBOAT7: single-cell sequencing (PMID 28622514)
- MCCC2: single-cell sequencing (PMID 28622514)
- MCL1: single-cell sequencing (PMID 28622514)
- MCM5: single-cell sequencing (PMID 28622514)
- METTL8: single-cell sequencing (PMID 28622514)
- MGAT1: single-cell sequencing (PMID 28622514)
- MICAL2 (microtubule associated monooxygenase, calponin and LIM domain containing 2): single-cell sequencing (PMID 28622514)
- MIIP: single-cell sequencing (PMID 28622514)
- MIR4435-2HG: single-cell sequencing (PMID 28622514)
- MIR4632: single-cell sequencing (PMID 28622514)
- MIR497HG: single-cell sequencing (PMID 28622514)
- MRNIP: reported as C5orf45; single-cell sequencing (PMID 28622514)
- MRPS6 (mitochondrial ribosomal protein S6): single-cell sequencing (PMID 28622514)
- MX1: single-cell sequencing (PMID 28622514)
- MYO1E: single-cell sequencing (PMID 28622514)
- MYO5A: single-cell sequencing (PMID 28622514)
- MYO5C: single-cell sequencing (PMID 28622514)
- MZB1: single-cell sequencing (PMID 28622514)
- NAB1: single-cell sequencing (PMID 28622514)
- NAMPT: single-cell sequencing (PMID 28622514)
- NAPA: single-cell sequencing (PMID 28622514)
- NBR1: single-cell sequencing (PMID 28622514)
- NCF4: single-cell sequencing (PMID 28622514)
- NCOA3: single-cell sequencing (PMID 28622514)
- NDFIP2: single-cell sequencing (PMID 28622514)
- NDUFA13: single-cell sequencing (PMID 28622514)
- NDUFC2: single-cell sequencing (PMID 28622514)
- NDUFC2-KCTD14: single-cell sequencing (PMID 28622514)
- NEDD9 (neural precursor cell expressed, developmentally down-regulated 9): single-cell sequencing (PMID 28622514)
- NFAT5: single-cell sequencing (PMID 28622514)
- NINJ1: single-cell sequencing (PMID 28622514)
- NINJ2: single-cell sequencing (PMID 28622514)
- NME3: single-cell sequencing (PMID 28622514)
- NPC2: single-cell sequencing (PMID 28622514)
- NPTN: single-cell sequencing (PMID 28622514)
- NSF: single-cell sequencing (PMID 28622514)
- NUDT5: single-cell sequencing (PMID 28622514)
- OAS1: single-cell sequencing (PMID 28622514)
- OAS3: single-cell sequencing (PMID 28622514)
- OCIAD2: single-cell sequencing (PMID 28622514)
- OS9: single-cell sequencing (PMID 28622514)
- OTUD5: single-cell sequencing (PMID 28622514)
- P2RY10: single-cell sequencing (PMID 28622514)
- PAIP2: single-cell sequencing (PMID 28622514)
- PAK2: single-cell sequencing (PMID 28622514)
- PARK7: single-cell sequencing (PMID 28622514)
- PCK2: single-cell sequencing (PMID 28622514)
- PDE4A: single-cell sequencing (PMID 28622514)
- PDIA6: single-cell sequencing (PMID 28622514)
- PELI1: single-cell sequencing (PMID 28622514)
- PGK1: single-cell sequencing (PMID 28622514)
- PHACTR2: single-cell sequencing (PMID 28622514)
- PHLDA1: single-cell sequencing (PMID 28622514)
- PHPT1 (phosphohistidine phosphatase 1): single-cell sequencing (PMID 28622514)
- PHTF2: single-cell sequencing (PMID 28622514)
- PIM2: single-cell sequencing (PMID 28622514)
- PIM3: single-cell sequencing (PMID 28622514)
- PKM: single-cell sequencing (PMID 28622514)
- PLEKHG2: single-cell sequencing (PMID 28622514)
- PLTP: single-cell sequencing (PMID 28622514)
- PMAIP1: single-cell sequencing (PMID 28622514)
- POU2F2: single-cell sequencing (PMID 28622514)
- PPM1G: single-cell sequencing (PMID 28622514)
- PPP1CB: single-cell sequencing (PMID 28622514)
- PRDM1: single-cell sequencing (PMID 28622514)
- PRDX1: single-cell sequencing (PMID 28622514)
- PRDX3: single-cell sequencing (PMID 28622514)
- PRDX5: single-cell sequencing (PMID 28622514)
- PRKAR1A: single-cell sequencing (PMID 28622514)
- PRNP: single-cell sequencing (PMID 28622514)
- PSEN1: single-cell sequencing (PMID 28622514)
- PSMA2: single-cell sequencing (PMID 28622514)
- PSMB1: single-cell sequencing (PMID 28622514)
- PSMB3: single-cell sequencing (PMID 28622514)
- PSMB6 (proteasome 20S subunit beta 6): single-cell sequencing (PMID 28622514)
- PSMC2: single-cell sequencing (PMID 28622514)
- PSMD11: single-cell sequencing (PMID 28622514)
- PTP4A3: single-cell sequencing (PMID 28622514)
- PTPRJ: single-cell sequencing (PMID 28622514)
- PTTG1: single-cell sequencing (PMID 28622514)
- RAB11FIP1: single-cell sequencing (PMID 28622514)
- RAP1A: single-cell sequencing (PMID 28622514)
- RBPJ: single-cell sequencing (PMID 28622514)
- RCBTB1: single-cell sequencing (PMID 28622514)
- REREP3: single-cell sequencing (PMID 28622514)
- RFX5: single-cell sequencing (PMID 28622514)
- RGS1: single-cell sequencing (PMID 28622514)
- RHBDD2: single-cell sequencing (PMID 28622514)
- RHOC: single-cell sequencing (PMID 28622514)
- RNF187: single-cell sequencing (PMID 28622514)
- RPS27L: single-cell sequencing (PMID 28622514)
- RTKN2 (rhotekin 2): single-cell sequencing (PMID 28622514)
- SAMSN1: single-cell sequencing (PMID 28622514)
- SAT1: single-cell sequencing (PMID 28622514)
- SCO2: single-cell sequencing (PMID 28622514)
- SDC4: single-cell sequencing (PMID 28622514)
- SDF4: single-cell sequencing (PMID 28622514)
- SEC14L1: single-cell sequencing (PMID 28622514)
- SEC61A2 (SEC61 translocon subunit alpha 2): single-cell sequencing (PMID 28622514)
- SERPINB9: single-cell sequencing (PMID 28622514)
- SERPINE2: single-cell sequencing (PMID 28622514)
- SFT2D1: single-cell sequencing (PMID 28622514)
- SGMS1 (sphingomyelin synthase 1): single-cell sequencing (PMID 28622514)
- SGPP1: single-cell sequencing (PMID 28622514)
- SGSH: single-cell sequencing (PMID 28622514)
- SH2D2A: single-cell sequencing (PMID 28622514)
- SH3BGRL: single-cell sequencing (PMID 28622514)
- SIRPG: single-cell sequencing (PMID 28622514)
- SLA: single-cell sequencing (PMID 28622514)
- SLAMF1 (signaling lymphocytic activation molecule family member 1): single-cell sequencing (PMID 28622514)
- SLC12A6: single-cell sequencing (PMID 28622514)
- SLC16A1: single-cell sequencing (PMID 28622514)
- SLC25A38: single-cell sequencing (PMID 28622514)
- SLC35F2: single-cell sequencing (PMID 28622514)
- SLC3A2: single-cell sequencing (PMID 28622514)
- SLC41A1: single-cell sequencing (PMID 28622514)
- SLC5A3: single-cell sequencing (PMID 28622514)
- SMC4: single-cell sequencing (PMID 28622514)
- SMPD3: single-cell sequencing (PMID 28622514)
- SMS: single-cell sequencing (PMID 28622514)
- SNX9: single-cell sequencing (PMID 28622514)
- SOX4: single-cell sequencing (PMID 28622514)
- SPATS2L: single-cell sequencing (PMID 28622514)
- SPOCK2: single-cell sequencing (PMID 28622514)
- SQSTM1: single-cell sequencing (PMID 28622514)
- SRA1: single-cell sequencing (PMID 28622514)
- SSH1: single-cell sequencing (PMID 28622514)
- STAM: single-cell sequencing (PMID 28622514)
- STAMBPL1: single-cell sequencing (PMID 28622514)
- STARD7: single-cell sequencing (PMID 28622514)
- SUMO1: single-cell sequencing (PMID 28622514)
- SUOX: single-cell sequencing (PMID 28622514)
- SURF4: single-cell sequencing (PMID 28622514)
- SYNGR2: single-cell sequencing (PMID 28622514)
- TBC1D4 (TBC1 domain family member 4): single-cell sequencing (PMID 28622514)
- TBC1D8: single-cell sequencing (PMID 28622514)
- TET2: single-cell sequencing (PMID 28622514)
- TFRC: single-cell sequencing (PMID 28622514)
- THADA: single-cell sequencing (PMID 28622514)
- TIGIT: single-cell sequencing (PMID 28622514)
- TLK1: single-cell sequencing (PMID 28622514)
- TM9SF2: single-cell sequencing (PMID 28622514)
- TMEM154: single-cell sequencing (PMID 28622514)
- TMT1A: single-cell sequencing (PMID 28622514)
- TMX1 (thioredoxin related transmembrane protein 1): single-cell sequencing (PMID 28622514)
- TNFAIP3: single-cell sequencing (PMID 28622514)
- TNFRSF13B: single-cell sequencing (PMID 28622514)
- TNFRSF18: single-cell sequencing (PMID 28622514)
- TNFRSF1B: single-cell sequencing (PMID 28622514)
- TNFRSF4: single-cell sequencing (PMID 28622514)
- TNFRSF8: single-cell sequencing (PMID 28622514)
- TNFRSF9: single-cell sequencing (PMID 28622514)
- TNIP1: single-cell sequencing (PMID 28622514)
- TNIP3: single-cell sequencing (PMID 28622514)
- TNS3: single-cell sequencing (PMID 28622514)
- TOM1: single-cell sequencing (PMID 28622514)
- TOX: single-cell sequencing (PMID 28622514)
- TOX2: single-cell sequencing (PMID 28622514)
- TP53INP1: single-cell sequencing (PMID 28622514)
- TPI1: single-cell sequencing (PMID 28622514)
- TPMT: single-cell sequencing (PMID 28622514)
- TPP1: single-cell sequencing (PMID 28622514)
- TRAF1 (TNF receptor associated factor 1): single-cell sequencing (PMID 28622514)
- TRAF3: single-cell sequencing (PMID 28622514)
- TRIM69: single-cell sequencing (PMID 28622514)
- TRPS1: single-cell sequencing (PMID 28622514)
- TSPAN13: single-cell sequencing (PMID 28622514)
- TSPYL2: single-cell sequencing (PMID 28622514)
- TTN: single-cell sequencing (PMID 28622514)
- TTYH3: single-cell sequencing (PMID 28622514)
- TULP4: single-cell sequencing (PMID 28622514)
- TYMP: single-cell sequencing (PMID 28622514)
- UBE2L6: single-cell sequencing (PMID 28622514)
- UBE2N: single-cell sequencing (PMID 28622514)
- UCP2: single-cell sequencing (PMID 28622514)
- UGP2: single-cell sequencing (PMID 28622514)
- USP48: single-cell sequencing (PMID 28622514)
- UXS1: single-cell sequencing (PMID 28622514)
- VAV3 (vav guanine nucleotide exchange factor 3): single-cell sequencing (PMID 28622514)
- VCF1 (VCP nuclear cofactor family member 1): single-cell sequencing (PMID 28622514)
- VCP: single-cell sequencing (PMID 28622514)
- VDR: single-cell sequencing (PMID 28622514)
- VEZT: single-cell sequencing (PMID 28622514)
- VMP1: single-cell sequencing (PMID 28622514)
- VPS54: single-cell sequencing (PMID 28622514)
- WDFY1: single-cell sequencing (PMID 28622514)
- WDR83OS: single-cell sequencing (PMID 28622514)
- WHRN: single-cell sequencing (PMID 28622514)
- WSB1: single-cell sequencing (PMID 28622514)
- YJEFN3: single-cell sequencing (PMID 28622514)
- ZBED2: single-cell sequencing (PMID 28622514)
- ZBTB32: single-cell sequencing (PMID 28622514)
- ZC2HC1A: single-cell sequencing (PMID 28622514)
- ZC3H12D: single-cell sequencing (PMID 28622514)
- ZC3H7A: single-cell sequencing (PMID 28622514)
- ZFP36L1: single-cell sequencing (PMID 28622514)
- ZNF280C: single-cell sequencing (PMID 28622514)
- ZNF292: single-cell sequencing (PMID 28622514)
